Organism: Rattus norvegicus
Source: miEAA, GO Annotations indirect mature

microRNAs (2):
rno-miR-29a-3p rno-miR-9a-5p

microRNA set: motor behavior (GO:0061744)
